Myotis brandtii: curated Gene Ontology annotations
Source: UniProt-GOA
Evidence codes: ISS sequence or structural similarity

DNA binding (molecular function, GO:0003677)
- D623_10017471 (High mobility group protein B2): enables, ISS

DNA binding, bending (molecular function, GO:0008301)
- D623_10026451 (High mobility group protein B1): enables, ISS
- D623_10017471: enables, ISS

RNA polymerase II cis-regulatory region sequence-specific DNA binding (molecular function, GO:0000978)
- D623_10012844 (Nuclear respiratory factor 1 NLS/DNA-binding dimerisation domain-containing protein): enables, ISS

RNA polymerase II transcription regulatory region sequence-specific DNA binding (molecular function, GO:0000977)
- D623_10011523 (Homeobox protein cut-like): enables, ISS (occurs in cortical layer II; occurs in cortical layer III)

amyloid-beta binding (molecular function, GO:0001540)
- D623_10022697 (Transforming growth factor beta): enables, ISS

bubble DNA binding (molecular function, GO:0000405)
- D623_10026451: enables, ISS

cis-regulatory region sequence-specific DNA binding (molecular function, GO:0000987)
- D623_10017471: enables, ISS

creatine kinase activity (molecular function, GO:0004111)
- D623_10006019 (Creatine kinase M-type): enables, ISS

cysteine-type endopeptidase activity (molecular function, GO:0004197)
- D623_10008613 (Caspase-8): enables, ISS

double-stranded DNA binding (molecular function, GO:0003690)
- D623_10017471: enables, ISS

four-way junction DNA binding (molecular function, GO:0000400)
- D623_10026451: enables, ISS

identical protein binding (molecular function, GO:0042802)
- D623_10012957 (Transforming growth factor beta): enables, ISS

lipoprotein lipase activity (molecular function, GO:0004465)
- D623_10018551 (Lipoprotein lipase): enables, ISS

non-sequence-specific DNA binding, bending (molecular function, GO:0044378)
- D623_10026451: enables, ISS
- D623_10017471: enables, ISS

protein homodimerization activity (molecular function, GO:0042803)
- D623_10012844: enables, ISS
- D623_10022697: enables, ISS

protein kinase activity (molecular function, GO:0004672)
- D623_10023345 (Receptor-interacting serine/threonine-protein kinase 1): enables, ISS

signaling receptor binding (molecular function, GO:0005102)
- D623_10022697: enables, ISS

supercoiled DNA binding (molecular function, GO:0097100)
- D623_10026451: enables, ISS
- D623_10017471: enables, ISS

transcription corepressor activity (molecular function, GO:0003714)
- D623_10027881 (Histone deacetylase): enables, ISS

transforming growth factor beta binding (molecular function, GO:0050431)
- D623_10019366 (TGF-beta receptor type-1): enables, ISS
- D623_10012957: enables, ISS

transforming growth factor beta receptor activity, type I (molecular function, GO:0005025)
- D623_10019366: enables, ISS

transforming growth factor beta receptor binding (molecular function, GO:0005160)
- D623_10022697: enables, ISS

type I transforming growth factor beta receptor binding (molecular function, GO:0034713)
- D623_10012957: enables, ISS

type II transforming growth factor beta receptor binding (molecular function, GO:0005114)
- D623_10022697: enables, ISS
- D623_10012957: enables, ISS

type III transforming growth factor beta receptor binding (molecular function, GO:0034714)
- D623_10022697: enables, ISS
- D623_10012957: enables, ISS

DNA geometric change (biological process, GO:0032392)
- D623_10026451: involved in, ISS

DNA topological change (biological process, GO:0006265)
- D623_10017471: involved in, ISS

T cell apoptotic process (biological process, GO:0070231)
- D623_10023345: involved in, ISS

absorption of visible light (biological process, GO:0016038)
- D623_10028281 (Rhodopsin): involved in, ISS

activin receptor signaling pathway (biological process, GO:0032924)
- D623_10019366: involved in, ISS

amyloid fibril formation (biological process, GO:1990000)
- D623_10023345: involved in, ISS (happens during necroptotic process)

apoptotic process (biological process, GO:0006915)
- D623_10008613: involved in, ISS
- D623_10023345: involved in, ISS

cardiac epithelial to mesenchymal transition (biological process, GO:0060317)
- D623_10019366: involved in, ISS
- D623_10022697: involved in, ISS

cardiac muscle cell proliferation (biological process, GO:0060038)
- D623_10022697: involved in, ISS

cardioblast differentiation (biological process, GO:0010002)
- D623_10022697: involved in, ISS

cell adhesion (biological process, GO:0007155)
- D623_10021162 (Integrin-binding sialoprotein): involved in, ISS

cell migration (biological process, GO:0016477)
- D623_10022697: involved in, ISS

cell morphogenesis (biological process, GO:0000902)
- D623_10022697: involved in, ISS

cell-cell junction organization (biological process, GO:0045216)
- D623_10022697: involved in, ISS
- D623_10012957: involved in, ISS

cellular response to growth factor stimulus (biological process, GO:0071363)
- D623_10021162: involved in, ISS

collagen fibril organization (biological process, GO:0030199)
- D623_10022697: involved in, ISS

defense response to Gram-negative bacterium (biological process, GO:0050829)
- D623_10017471: involved in, ISS

defense response to Gram-positive bacterium (biological process, GO:0050830)
- D623_10017471: involved in, ISS

detection of hypoxia (biological process, GO:0070483)
- D623_10012957: involved in, ISS

embryonic digestive tract development (biological process, GO:0048566)
- D623_10022697: involved in, ISS

endochondral bone morphogenesis (biological process, GO:0060350)
- D623_10008629 (Bone morphogenetic protein receptor type-2): involved in, ISS

endothelial cell activation (biological process, GO:0042118)
- D623_10019366: involved in, ISS

epithelial cell differentiation (biological process, GO:0030855)
- D623_10022697: acts upstream of, ISS

epithelial to mesenchymal transition (biological process, GO:0001837)
- D623_10022697: involved in, ISS

execution phase of apoptosis (biological process, GO:0097194)
- D623_10008613: involved in, ISS

extracellular matrix organization (biological process, GO:0030198)
- D623_10021162: involved in, ISS

extrinsic apoptotic signaling pathway (biological process, GO:0097191)
- D623_10022697: involved in, ISS

eye development (biological process, GO:0001654)
- D623_10022697: involved in, ISS

face morphogenesis (biological process, GO:0060325)
- D623_10012957: involved in, ISS

glial cell migration (biological process, GO:0008347)
- D623_10022697: involved in, ISS

hair follicle development (biological process, GO:0001942)
- D623_10022697: involved in, ISS

heart development (biological process, GO:0007507)
- D623_10019366: involved in, ISS
- D623_10022697: involved in, ISS

heart morphogenesis (biological process, GO:0003007)
- D623_10022697: involved in, ISS

inflammatory response to antigenic stimulus (biological process, GO:0002437)
- D623_10017471: involved in, ISS

intracellular signal transduction (biological process, GO:0035556)
- D623_10019366: involved in, ISS

mRNA stabilization (biological process, GO:0048255)
- D623_10021329 (Glucagon / GIP / secretin / VIP family domain-containing protein): involved in, ISS

mesenchymal cell differentiation (biological process, GO:0048762)
- D623_10019366: involved in, ISS

mesenchyme migration (biological process, GO:0090131)
- D623_10028835 (Actin, aortic smooth muscle): involved in, ISS

necroptotic process (biological process, GO:0070266)
- D623_10035459 (Protein kinase domain-containing protein): involved in, ISS
- D623_10023345: involved in, ISS

necroptotic signaling pathway (biological process, GO:0097527)
- D623_10007269 (Tumor necrosis factor): involved in, ISS
- D623_10023345: involved in, ISS

negative regulation of cell growth (biological process, GO:0030308)
- D623_10022697: involved in, ISS

negative regulation of cell population proliferation (biological process, GO:0008285)
- D623_10022697: involved in, ISS
- D623_10012957: involved in, ISS

negative regulation of epithelial cell proliferation (biological process, GO:0050680)
- D623_10022697: involved in, ISS

negative regulation of gene expression (biological process, GO:0010629)
- D623_10017471: involved in, ISS

negative regulation of macrophage cytokine production (biological process, GO:0010936)
- D623_10022697: involved in, ISS
- D623_10012957: involved in, ISS

positive regulation of DNA-templated transcription (biological process, GO:0045893)
- D623_10019366: involved in, ISS
- D623_10012957: involved in, ISS

positive regulation of SMAD protein signal transduction (biological process, GO:0060391)
- D623_10022697: involved in, ISS

positive regulation of cardioblast differentiation (biological process, GO:0051891)
- D623_10022697: involved in, ISS

positive regulation of cartilage development (biological process, GO:0061036)
- D623_10008629: involved in, ISS

positive regulation of cell adhesion mediated by integrin (biological process, GO:0033630)
- D623_10022697: involved in, ISS

positive regulation of cell population proliferation (biological process, GO:0008284)
- D623_10022697: involved in, ISS
- D623_10012957: involved in, ISS

positive regulation of collagen biosynthetic process (biological process, GO:0032967)
- D623_10012957: involved in, ISS

positive regulation of dendrite morphogenesis (biological process, GO:0050775)
- D623_10011523: involved in, ISS (occurs in cortical layer II; occurs in cortical layer III)

positive regulation of dendritic spine morphogenesis (biological process, GO:0061003)
- D623_10011523: involved in, ISS (occurs in cortical layer II; occurs in cortical layer III)

positive regulation of endothelial cell proliferation (biological process, GO:0001938)
- D623_10019366: involved in, ISS

positive regulation of epithelial cell migration (biological process, GO:0010634)
- D623_10022697: involved in, ISS

positive regulation of epithelial to mesenchymal transition (biological process, GO:0010718)
- D623_10022697: involved in, ISS
- D623_10012957: involved in, ISS

positive regulation of excitatory postsynaptic potential (biological process, GO:2000463)
- D623_10011523: involved in, ISS (occurs in cortical layer II; occurs in cortical layer III)

positive regulation of gene expression (biological process, GO:0010628)
- D623_10011523: involved in, ISS (occurs in cortical layer II; occurs in cortical layer III)
- D623_10019366: involved in, ISS
- D623_10017471: involved in, ISS
- D623_10028835: involved in, ISS (has input UniProtKB:E1C3A6)

positive regulation of heart contraction (biological process, GO:0045823)
- D623_10022697: involved in, ISS

positive regulation of integrin biosynthetic process (biological process, GO:0045726)
- D623_10022697: acts upstream of, ISS

positive regulation of neuron apoptotic process (biological process, GO:0043525)
- D623_10022697: involved in, ISS

positive regulation of phosphatidylinositol 3-kinase/protein kinase B signal transduction (biological process, GO:0051897)
- D623_10022697: involved in, ISS

positive regulation of protein secretion (biological process, GO:0050714)
- D623_10022697: involved in, ISS

positive regulation of stress-activated MAPK cascade (biological process, GO:0032874)
- D623_10022697: involved in, ISS

positive regulation of synapse assembly (biological process, GO:0051965)
- D623_10011523: involved in, ISS (occurs in cortical layer II; occurs in cortical layer III)

positive regulation of timing of catagen (biological process, GO:0051795)
- D623_10022697: involved in, ISS

prolactin secretion (biological process, GO:0070459)
- D623_10021329: involved in, ISS

proteoglycan biosynthetic process (biological process, GO:0030166)
- D623_10008629: involved in, ISS

regulation of cell population proliferation (biological process, GO:0042127)
- D623_10022697: involved in, ISS

regulation of epithelial to mesenchymal transition (biological process, GO:0010717)
- D623_10019366: involved in, ISS

regulation of gene expression (biological process, GO:0010468)
- D623_10019366: involved in, ISS

regulation of neurogenesis (biological process, GO:0050767)
- D623_10017471: involved in, ISS

regulation of stem cell proliferation (biological process, GO:0072091)
- D623_10017471: involved in, ISS

regulation of transforming growth factor beta2 production (biological process, GO:0032909)
- D623_10022697: involved in, ISS

response to antibiotic (biological process, GO:0046677)
- D623_10025294 (Histidine kinase/HSP90-like ATPase domain-containing protein): involved in, ISS

response to cold (biological process, GO:0009409)
- D623_10027142 (Heat shock-related 70 kDa protein 2): involved in, ISS
- D623_10025294: involved in, ISS

response to glucose (biological process, GO:0009749)
- D623_10018551: involved in, ISS

response to growth hormone (biological process, GO:0060416)
- D623_10032868 (Insulin-like growth factor-binding protein 5): involved in, ISS

response to heat (biological process, GO:0009408)
- D623_10006019: involved in, ISS
- D623_10027142: involved in, ISS
- D623_10025294: involved in, ISS

response to hypoxia (biological process, GO:0001666)
- D623_10012957: involved in, ISS

response to lipopolysaccharide (biological process, GO:0032496)
- D623_10017471: involved in, ISS

response to progesterone (biological process, GO:0032570)
- D623_10022697: involved in, ISS
- D623_10012957: involved in, ISS

response to wounding (biological process, GO:0009611)
- D623_10022697: involved in, ISS

ripoptosome assembly (biological process, GO:0097343)
- D623_10023345: involved in, ISS

salivary gland morphogenesis (biological process, GO:0007435)
- D623_10022697: involved in, ISS
- D623_10012957: involved in, ISS

short-term memory (biological process, GO:0007614)
- D623_10011523: involved in, ISS

signal transduction (biological process, GO:0007165)
- D623_10022697: involved in, ISS

signaling (biological process, GO:0023052)
- D623_10022697: involved in, ISS

skeletal muscle satellite cell migration (biological process, GO:1902766)
- D623_10030001 (Rho-related GTP-binding protein RhoC): involved in, ISS

transforming growth factor beta receptor signaling pathway (biological process, GO:0007179)
- D623_10019366: involved in, ISS
- D623_10022697: involved in, ISS
- D623_10012957: involved in, ISS

wound healing, spreading of cells (biological process, GO:0044319)
- D623_10030001: involved in, ISS

brush border (cellular component, GO:0005903)
- D623_10029142 (Vinculin): located in, ISS

cell body (cellular component, GO:0044297)
- D623_10028835: located in, ISS (part of mesenchymal stem cell)

chromatin (cellular component, GO:0000785)
- D623_10017471: located in, ISS

cytoplasm (cellular component, GO:0005737)
- D623_10024690 (Eukaryotic translation initiation factor 2 subunit 1): located in, ISS
- D623_10017471: located in, ISS
- D623_10028835: located in, ISS (part of mesenchymal stem cell)
- D623_10025294: located in, ISS

endoplasmic reticulum membrane (cellular component, GO:0005789)
- D623_10016186 (Calnexin): located in, ISS

extracellular matrix (cellular component, GO:0031012)
- D623_10022697: located in, ISS
- D623_10012957: located in, ISS

extracellular region (cellular component, GO:0005576)
- D623_10021162: located in, ISS
- D623_10017471: located in, ISS
- D623_10006019: located in, ISS
- D623_10022697: located in, ISS

filopodium (cellular component, GO:0030175)
- D623_10028835: located in, ISS (part of mesenchymal stem cell)

inner dense plaque of desmosome (cellular component, GO:0090637)
- D623_10029142: located in, ISS

lamellipodium (cellular component, GO:0030027)
- D623_10028835: located in, ISS (part of mesenchymal stem cell)

membrane (cellular component, GO:0016020)
- D623_10019366: located in, ISS

mitochondrial inner membrane (cellular component, GO:0005743)
- MT-CYB (Cytochrome b): located in, ISS

nucleus (cellular component, GO:0005634)
- D623_10012844: located in, ISS
- D623_10017471: located in, ISS
- D623_10025294: located in, ISS

outer dense plaque of desmosome (cellular component, GO:0090636)
- D623_10029142: located in, ISS

plasma membrane (cellular component, GO:0005886)
- D623_10029142: located in, ISS

ripoptosome (cellular component, GO:0097342)
- D623_10008613: part of, ISS
- D623_10023345: part of, ISS

terminal web (cellular component, GO:1990357)
- D623_10029142: located in, ISS

vesicle (cellular component, GO:0031982)
- D623_10021162: located in, ISS

zonula adherens (cellular component, GO:0005915)
- D623_10029142: located in, ISS
